Organism: Arabidopsis thaliana
Source: Plant Cistrome DAP-seq (O'Malley et al. 2016)
Assay: DAP-seq on native, methylated leaf genomic DNA
Peaks: 77
Target rule: peak summit from 1,000 bp upstream to 200 bp downstream of the gene start

Genes with a peak near their start (14):
AT4G05630, AT2G01020, AT2G01021, AT2G01023, AT5G10340, AT1G06540, AT4G10440, AT2G01010, UGT74F2, AT5G15190, AT3G23325, MRH6, AT3G41979, PAP26

Regulon: DEP binding targets
Family: C3H
Product: RING/U-box superfamily protein
GEO sample: GSM1925261
